Organism: Schizosaccharomyces pombe
Source: PomBase single-locus phenotype annotations

Genes whose perturbation gives this phenotype (3):
- trm7 (tRNA 2'-O-ribose methyltransferase): trm7+ (wild_type, Knockdown, cell growth assay) PMID:25404562
- trm732 (tRNA methylation protein): trm732delta (deletion, cell growth assay) PMID:25404562
- trm734 (protein Trm734): trm734delta (deletion, cell growth assay) PMID:25404562

Phenotype: normal tRNA pseudouridylation
A cellular process phenotype observed in the vegetative growth phase of the life cycle in which tRNA pseudouridylation, the intramolecular conversion of uridine to pseudouridine in a tRNA molecule, is normal (i.e. indistinguishable from wild type).
Identifier: FYPO:0007017
Synonyms: normal tRNA pseudouridine synthesis; normal tRNA pseudouridylation during vegetative growth
Parent terms: is a normal tRNA modification
